# ZNF385C

Organism: Homo sapiens
Source: miEAA, NPInter mature

microRNAs (6):
- hsa-miR-212-5p
- hsa-miR-744-3p
- hsa-miR-296-3p
- hsa-miR-6893-3p
- hsa-miR-760
- hsa-miR-370-3p
